Organism: Homo sapiens
Source: UniBind robust binding sites (part 2 of 4)
Method: ChIP-seq peaks with a well-placed motif match, within 1000 bases of a transcription start site; from most of the collection's experiments

Genes with a site, most supported first, continued:
UBR7, GON7, SERPINA5, CINP, TECPR2, EIF5, ENSG00000291313, FAN1, EMC7, PGBD4, EMC4, TSLIG3B, BMF, INO80, ZNF106, GOLM2, ENSG00000289277, TRIM69, GATM, AC025580.3, AFG2B, RNU6-90P, ICE2, RORA-AS1, PPIB,
TIPIN, SNAPC5, MIR4512, THAP10, LRRC49, ARIH1, ENSG00000261423, STOML1, MAN2C1, ENSG00000260274, RCN2, IREB2, RNU6-667P, MESD, SEC11A, ENSG00000291212, MIR7-2, RN7SL346P, IQGAP1, UNC45A, VPS33B, VPS33B-DT, AC068831.6, ENSG00000284946, AC106028.2,
ENSG00000272888, ENSG00000288872, CLCN7, RPS2, ENSG00000255198, ENSG00000255513, SNORA78, LOC124903629, ZNF263, HAPSTR1, NUBP1, ENSG00000289073, ZC3H7A, AC010654.1, BFAR, HIRIP3, INO80E, ZNF48, SEPHS2, PHKG2, FBXL19, FBXL19-AS1, ORAI3, ENSG00000261487, BCKDK,
AC074050.2, CLUHP3, ENSG00000261439, CNOT1, E2F4, NUTF2, CENPT, PSKH1, LCAT, PLA2G15, NIP7, COG8, CYB5B, COG4, SF3B3, WWOX, AC009063.1, LINC02139, KLHDC4, ZC3H18, ENSG00000289151, DRC4, CRK, MNT, CAMKK1,
ZFP3, ZFP3-DT, WSCD1, BACC1, GABARAP, NLGN2, TMEM256, ENSG00000262481, ENSG00000280046, PER1, SNORD118, ELAC2, SNHG29, ENSG00000277108, MED9, ALKBH5, SMCR8, TOP3A, MAP2K3, MIR4522, RPL23A, SNORD42B, CORO6, AC104564.2, PSMD11,
TOP2A, EIF1, DHX8, TMUB2, ASB16-AS1, ENSG00000267446, KANSL1, KANSL1-AS1, MTMR4, ENSG00000289147, CLTC, AC091271.1, MAP3K3, DDX5, CEP95, GNA13, UNK, MIR4738, MFSD11, SRSF2, MIR636, ENSG00000279886, DUS1L, HEXD, OGFOD3,
NDC80, METTL4, TGIF1, NAPG, ENSG00000280302, ENSG00000289550, NOL4, AC104985.2, NARS1, ZNF407, ZNF407-AS1, ATP9B, TPGS1, ENSG00000266933, MED16, RNU6-9, CIRBP-AS1, PLK5, AC027307.1, RNU6-993P, ENSG00000252408, TRIP10, CD320, ENSG00000167774, RPS28,
NDUFA7, ENSG00000196605, PPAN, PPAN-P2RY11, PLPPR2, ZNF627, WDR83OS, ENSG00000269590, JUNB, AC011446.3, C19orf53, AC008686.1, F2RL3, PDE4C, ENSG00000064489, RFXANK, ENSG00000213999, BORCS8, SUGP1, MAU2, GATAD2A, ATP13A1, ZNF101, ZNF253, ZNF493,
POP4, PDCD5, RBM42, RPS16, ZNF780A, AC005614.1, SERTAD1, AC010271.2, BLVRB, SPTBN4, NUMBL, ITPKC, COQ8B, CCDC97, LOC105372401, CLPTM1, RELB, CLASRP, FBXO46, DMWD, TMEM160, DHX34, ENSG00000288827, SEC1P, NUCB1,
IL4I1, ATF5, NUP62, ENSG00000289950, LENG9, KMT5C, AC020922.4, ZNF470, ZNF470-DT, ZNF586, ERVK3-1, ZSCAN22, LOC105372480, ZNF584, ENSG00000232098, AC012313.9, EIPR1, ADAM17, ENSG00000271855, SMC6, GEN1, ATAD2B, UBXN2A, BABAM2, RBKS,
MEMO1, HEATR5B, GPATCH11, ENSG00000285925, SRSF7, GEMIN6, LRPPRC, ENSG00000288707, PPM1B, ENSG00000273106, ENSG00000285542, CALM2, ENSG00000273269, MTIF2, PPP4R3B-DT, EHBP1, LINC02579, C1D, MCEE, MPHOSPH10, MRPL53, ZNF514, ZNF2, ENSG00000289685, EIF5B,
IL1R1, TSLIG2, ENSG00000272994, PAX8-AS1, EPB41L5, LIMS2, UGGT1, ENSG00000289982, VMA22, IMP4, LCT-AS1, WDSUB1, DHRS9, AC074286.1, MIR4437, ENSG00000289389, ZC3H15, CCDC150, ENSG00000282836, HSPD1, HSPE1, HSPE1-MOB4, C2orf69, LOC101927687, CASP8,
NBEAL1, SMARCAL1, ENSG00000235042, ZFAND2B, STK11IP, FAM124B, TRIP12, FBXO36, SP100, NUCLEOLIN, PTMA, EIF4E2, TIGD1, MIR5001, COPS8, COPS8-DT, AC112721.2, UBE2F, UBE2F-SCLY, BOK, LOC105373974, ING5, NOP56, MIR1292, GPCPD1,
SHLD1, SNAP25, CFAP61, CRNKL1, XRN2, AL117332.1, NXT1, ENSG00000234832, PIGU, ENSG00000289872, MROH8, SNHG11, LINC01260, PABPC1L, PIGT, RNU6ATAC38P, SLC35H1, LOC124904917, PTPN1, PARD6B, ADNP, RTF2, RAE1, ENSG00000225806, MTG2,
ENSG00000289537, ADRM1, GMEB2, MHENCR, TPD52L2, MRPL39, RCAN1, ENSG00000288711, LINC01426, GET1-SH3BGR, SH3BGR, MCM3AP, YBEY, PRMT2, HIRA, MRPL40, RPL8P5, TFIP11, TFIP11-DT, NF2, RNF185, MIR3928, TXN2, AL022313.4, GGA1,
TTLL12, CHKB, CHKB-DT, RNU6-409P, ENSG00000144455, ITPR1, ITPR1-DT, EDEM1, AC026202.2, AC026202.3, THUMPD3, AC026191.1, SETD5, EMC3, ENSG00000291224, FANCD2, ENSG00000291078, XPC, LSM3, NR2C2, FGD5-AS1, HACL1, BTD, DPH3, OXNAD1,
ENSG00000287774, UBP1, ACAA1, LOC105377035, CTNNB1, PFKFB4, IP6K2, RBM6, MIR5787, IFRD2, RBM15B, GLYCTK, RPP14, HTD2, PTPRG-AS1, FOXP1, TBC1D23, AC129803.1, TRMT10C, SLC35A5, ATG3, RABL3, GTF2E1, WDR5B, ENSG00000242531,
WDR5B-DT, CCDC14, ISY1, ISY1-RAB43, ENSG00000288996, AC092944.1, SERPINI1, MYNN, ECT2, MAGEF1, LOC107986163, SENP5, ENSG00000289446, DRC9, LMLN, NELFA, TBC1D14, ABLIM2, ENSG00000271544, MED28, MED28-DT, ENSG00000271278, RNA5SP160, SLAIN2, AASDH,
ENSG00000269921, ANKRD17, ANKRD17-DT, EREG, SDAD1, NUP54, ENSG00000286074, SMARCAD1, SMARCAD1-DT, CXXC4-AS1, BBS7, BBS7-DT, MFSD8, ABHD18, FNIP2, TMA16, TMEM192, ENSG00000271538, CASP3, PRIMPOL, CYP4V2, FLJ38576, DROSHA, SNX18, PPWD1,
CENPK, PTCD2, MRPS27, CETN3, CETN3-AS1, SLF1, KIAA0825, AC025766.1, PPP2CA, MIR3661, ENSG00000270177, ENSG00000272772, SMAD5, ENSG00000275646, BRD8, KIF20A, CDC23, DNAJC18, WDR55, RELL2, GRPEL2, ENSG00000285736, SYNPO-AS2, LARP1, SPDL1,
BNIP1, ENSG00000253172, CPEB4, ZNF354A, HNRNPH1, SNORD95, ENSG00000217746, PAK1IP1, C6orf52, AL445430.2, JARID2, ENSG00000271888, CAP2, FAM8A1, ENSG00000286885, C6orf62, LINC02828, ENSG00000288851, H2BC4, ENSG00000291336, H2BC6, ENSG00000283064, H3C4, H4C6, H2AC11,
ENSG00000290009, ZSCAN12, ENSG00000286819, Z98745.2, OR2B3, DHX16, FLOT1, ENSG00000272273, AL662844.3, NFKBIL1, ATP6V1G2, ATP6V1G2-DDX39B, HSPA1A, HSPA1L, PRRT1, RGL2, ENSG00000289100, CMTR1, ZFAND3, ZFAND3-DT, TFEB, USP49, AARS2, AL589935.3, LCA5,
AL391840.3, SLC35A1, MDN1, COQ3, CENPW, ENSG00000226149, MYB, SF3B5, LOC645967, MTHFD1L, DCPH1, RMND1, ACAT2, SOD2-OT1, SOD2, RPS6KA2, ERMARD, DYNLT2, PDCD2, GET4, INTS1, PSMG3, PSMG3-AS1, ETV1, MPLKIP,
SUGCT, AC005537.1, H2AZ2, H2AZ2-DT, LINC00174, LINC03011, STYXL1, MDH2, RNU6-863P, SEMA3C, RUNDC3B, CLDN12, ENSG00000273299, CYP51A1, CYP51A1-AS1, VPS50, SDHAF3, CCZ1P1, ENSG00000284707, PTCD1, CPSF4, PPP1R35, PPP1R35-AS1, LRCH4, FBXO24,
FBXL13, ARMC10, PSMC2, HBP1, ANKRD7, GCC1, LINC-PINT, SSBP1, WEE2-AS1, PDIA4, ZNF767P, FASTK, PCM1, PTK2B, RNU6-1276P, ESCO2, DCTN6, DCTN6-DT, ENSG00000233170, RAB11FIP1, FNTA, PCMTD1, ENSG00000228801, RB1CC1, ENSG00000288818,
MTFR1, PDE7A, ENSG00000272192, MYBL1, VIRMA, VIRMA-DT, FBXO43, DERL1, TBC1D31, ZHX1, FAM91A1, CYRIB, ST3GAL1, ENSG00000261220, ENSG00000289050, ZFAT, COMMD5, PUM3, PLGRKT, LURAP1L, IFT74, PLAA, ACO1, DNAI1, FAM219A,
STOML2, CREB3, TLN1, MIR6853, SPAG8, ZCCHC7, LOC105376034, SLC25A51, KIF27, GAS1RR, BICD2, AL589843.1, TRMO, AL499604.1, ANP32B, ENSG00000270332, RGS3, PSMD5, PPP6C, LRSAM1, RPL12, BBLN, CIZ1, NUP188, DOLK,
MED22, RPL7A, SURF4, STKLD1, REXO4, FBXW5, C8G, MAN1B1, MAN1B1-DT, POLA1, XK, FTSJ1, PGK1, RTL3, ARMCX5, ARMCX5-GPRASP2, NXT2, AIFM1, AL139234.1, FAM3A, VAMP7, LINC01409, ENSG00000291215, DVL1, CDK11B,
FO704657.1, ENSG00000289610, LRRC47, VAMP3, PARK7, LINC02606, FBXO6, ZBTB17, ENSG00000233929, SZRD1, BX284668.6, ENSG00000290122, ENSG00000158747, OTUD3, PLA2G2C, ENSG00000226664, KDM1A, TEX46, RPL11, GALE, PNRC2, AL445648.1, RHCE, MACO1, PAFAH2,
DHDDS, RPS6KA1, ENSG00000289452, SNORA16A, MATN1-AS1, ENSG00000278997, SMIM12, ZMYM4, CLSPN, AGO1, ADPRS, YRDC, C1orf122, ZFP69B, ZFP69B-DT, ZNF684, ENSG00000272145, CCDC24, RNU5F-1, SNORD46, LINC01144, LRRC41, UQCRH, EFCAB14, NRDC,
AL445685.1, ENSG00000285839, JUN, ENSG00000290013, NFIA-AS1, ITGB3BP, EFCAB7, RAVER2, AK4, HS2ST1, SELENOF, DNTTIP2, ABCA4, SLC35A3, AC118553.1, ENSG00000283761, TRMT13, SASS6, SLC30A7, PRMT6, TMEM167B, TMEM167B-DT, GNAI3, ENSG00000290117, RBM15,
RBM15-AS1, LAMTOR5-AS1, CD53, DENND2D, DCLRE1B, AP4B1, SIKE1, RNVU1-15, POLR3C, RNF115, ENSG00000287978, RNVU1-8, RNVU1-21, MIR5087, BOLA1, H2AC21, APH1A, C1orf54, PRPF3, RPRD2, ENSG00000289457, RN7SL600P, GOLPH3L, SPRR2D, UBAP2L,
LTAP1, ATP8B2, ZBTB7B, ENSG00000289103, FDPS, RUSC1, RUSC1-AS1, DAP3, YY1AP1, PYHIN1, ENSG00000279430, COPA, NCSTN, ENSG00000289141, RN7SL466P, Metazoa_SRP, MPC2, DCAF6, SLC19A2, Z99572.1, VAMP4, MRPS14, TOR1AIP2, NEK7, TMEM9,
AC096677.2, ENSG00000223774, ACTG1P25, KLHL12, ENSG00000235363, NUCKS1, DYRK3, DYRK3-AS1, RNU5A-8P, LINC02608, NSL1, TATDN3, DUSP10, LINC02257, SEPTIN7P13, ENSG00000291068, MIXL1, PSEN2, ENSG00000288674, ENSG00000237193, ARF1, ACTA1, ABCB10, COA6, COA6-AS1,
IRF2BP2, LINC01348, TOMM20, SNORA14B, ENSG00000229291, ZBTB18, ENSG00000289055, DESI2, AHCTF1, WDR37, LOC105376387, TAF3, CELF2, CDC123, NUDT5, PRPF18, VIM, NSUN6, APBB1IP, CCND3P1, CUL2, CREM, AL392046.1, CSGALNACT2, CSGALNACT2-DT,
ENSG00000230555, ADO, TATDN1P1, JMJD1C, SLC25A16, EIF4EBP2, P4HA1, NUDT13, DNAJC9, DNAJC9-AS1, ENSG00000288559, MSS51, POFUT4, ENSG00000279689, KAT6B, POLR3A, RNU1-19P, RNLS, ENSG00000289952, LIPA, PANK1, CPEB3, ENTPD1-AS1, TM9SF3, ARHGAP19,
ARHGAP19-SLIT1, PI4K2A, SLC25A28, COX15, CUTC, ENSG00000285932, OLMALINC, ENSG00000289301, KAZALD1, KAZALD1-DT, NFKB2, FBXL15, ACTR1A, ENSG00000166272, GSTO2, MIR4482, SMNDC1, ZDHHC6, VTI1A, TCF7L2, EIF3A, ENSG00000289126, MCMBP, SEC23IP, AL731577.2,
ENSG00000289280, CTBP2, PTDSS2, RNH1, CHID1, TSSC4, NAP1L4, STIM1, AC104389.2, MRPL17, NRIP3, NRIP3-DT, WEE1, PSMA1, ENSG00000256206, EIF3M, AC068205.2, PRDM11, CRY2, AMBRA1, DDB2, PSMC3, MTCH2, ENSG00000255139, MRPL16,
MS4A7, MS4A14, TMEM138, CYB561A3, INCENP, AP002793.1, MTA2, SLC3A2, OTUB1, TRPT1, NUDT22, SF1, ENSG00000269038, ATG2A, SNX15, MRPL49, FAU, ENSG00000278050, ENSG00000278144, EFEMP2, CCDC85B, SART1, YIF1A, CD248, ENSG00000179038,
KDM2A, C11orf24, LOC105369363, NUMA1, LRRC51, LRTOMT, RNF169, RSF1, AAMDC, NDUFC2, NDUFC2-KCTD14, USP35, KCTD21, RAB30, RAB30-DT, CREBZF, LINC02756, CEP295, MED17, ENSG00000280167, MTMR2, BIRC3, BIRC2, ENSG00000288833, NPAT,
ATM, LOC100132078, DIXDC1, PIH1D2, NKAPD1, ZW10, ZPR1, BCL9L, HYOU1, AP001360.1, PRDM10, PRDM10-DT, AC005293.1, AKAP3, NDUFA9, ENSG00000255639, COPS7A, AC125494.3, ENSG00000288814, LAG3, DDX47, GPRC5D-AS1, EPS8, PYROXD1, RECQL,
GOLT1B, IPO8, AC012673.1, CAPRIN2, LINC00941, AC010198.1, FLJ13224, FGD4, PUS7L, IRAK4, ANO6, ENSG00000273015, SCAF11, ENSG00000289046, RPAP3, ENSG00000257433, RAPGEF3, SLC48A1, TMEM106C, ENSG00000279840, KMT2D, DNAJC22, RACGAP1, SMARCD1, CERS5,
DIP2B, OR7E47P, KRT18, KRT8, EIF4B, MYG1, MYG1-AS1, ENSG00000277994, MIR148B, TESPA1, ORMDL2, SARNP, IKZF4, PAN2, PTGES3, DDIT3, LOC128125814, ENSG00000257953, ATP23, XPOT, AC078962.1, ENSG00000228144, FRS2, CNOT2, GLIPR1L2,
KRR1, LINC02458, DUSP6, EEA1, UBE2N, RNU4-41P, TMPO, TMPO-AS1, UQCC6, C12orf75-AS1, UBE3B, ANKRD13A, ENSG00000280426, C12orf76, ARPC3, VPS29, PPP1CC, SH2B3, RPL6, PTPN11, PLBD2, FBXW8, SUDS3, LOC124903031, TRIAP1,
GATC, CFAP251, BCL7A, AC069503.1, MPHOSPH9, MTRFR, KMT5A, TMED2, ENSG00000247373, UBC, MIR5188, PUS1, ENSG00000255992, CHFR, ENSG00000236617, MIPEP, PCOTH, PARP4, ENSG00000261485, HMGB1, USPL1, HSPH1, SUGT1P3, MED4, DIS3,
PIBF1, SPRY2, MIR17HG, ENSG00000203441, ABHD13, PCID2, CUL4A, LAMP1, ENSG00000259130, SUPT16H, METTL3, TRAV6, ENSG00000276428, MRPL52, PABPN1, NRL, RNF31, PSME2, ENSG00000259529, IRF9, TINF2, ENSG00000289979, SDR39U1, ENSG00000258744, DTD2,
ENSG00000203546, NFKBIA, ENSG00000289903, ENSG00000258591, GEMIN2, TRAPPC6B, KLHL28, TOGARAM1, POLE2, KLHDC2, GNG2, PSMC6, CDKN3, MAPK1IP1L, FBXO34, FBXO34-AS1, TMEM260, AP5M1, EXOC5, ACTR10, TRMT5, SLC38A6, PPP2R5E, ENSG00000261242, MTHFD1,
ENSG00000234911, ENSG00000286861, RDH11, COX16, ADAM21, SYNJ2BP, SYNJ2BP-COX16, MED6, ENSG00000133961, RIOX1, ACOT2, PTGR2, ENSG00000258653, DLST, AF111167.1, LINC02288, PSMC1, ENSG00000275198, CALM1, LINC02292, GLRX5, SNHG10, PAPOLA, ENSG00000260806, WARS1,
WDR25, ZNF839, KLC1, SIVA1, ZBTB42, KLF13, RYR3, RYR3-DT, ENSG00000259269, RPUSD2, EXD1, CHP1, OIP5, NUSAP1, SHF, AC051619.7, AC051619.8, BLOC1S6, ENSG00000260170, GALK2, COPS2, ENSG00000259467, DTWD1, FAM227B, GABPB1,
ENSG00000244879, GABPB1-IT1, NEDD4, TLN2, LACTB, PIF1, CLPX, DPP8, DENND4A, FEM1B, ENSG00000260657, BBS4, HIGD2B, NPTN, SEMA7A, PPCDC, LOC101929408, FBXO22, ETFA, LINGO1, CHRNA5, STARD5, LOC105370921, EFL1, SAXO2,
RAMAC, WDR73, NMB, ISG20, NGRN, ENSG00000275674, BLM, CRTC3-AS1, RCCD1, AC106028.4, NR2F2-AS1, MEF2A, METTL26, RHOT2, UBE2I, AC120498.9, ENSG00000215154, LOC652276, PRSS27, PRSS30P, ZNF200, DNAJA3, ALG1, NAGPA, AC087190.2,
AC131391.1, ERCC4, LINC02130, NDE1, MARF1, MIR484, REXO5, KDM8, IL21R, RABEP2, MAZ, AC009133.4, SEZ6L2, ASPHD1, PPP4C, GDPD3, CD2BP2, ENSG00000260219, ZNF747, ZNF747-DT, ENSG00000261459, ZNF646, TGFB1I1, ZNF267, GPT2,
RBL2, RSPRY1, CX3CL1, CIAPIN1, COQ9, CDH5, ATP6V0D1, ATP6V0D1-DT, CTCF, LOC100505942, TSNAXIP1, RANBP10, THAP11, EDC4, DUS2, DDX28, NFATC3, MIR6773, AC020978.4, NQO1, NQO1-DT, NOB1, DDX19A, DDX19A-DT, MTSS2,
TAT, IST1, DHODH, DHX38, TXNL4B, GLG1, MON1B, ATMIN, ENSG00000260213, AC099524.1, ENSG00000197943, ENSG00000261471, ZDHHC7, ZNF778, ZNF778-DT, SPATA2L, OVCA2, AC090617.10, PAFAH1B1, ZZEF1, CYB5D2, UBE2G1, PELP1, PELP1-DT, NUP88,
RPAIN, C1QBP, DERL2, MIS12, PHF23, ENSG00000279641, EIF5A, TMEM102, EIF4A1, ENSG00000264772, SCO1, ADPRM, UBB, COPS3, DRC3, TOM1L2, GID4, ATPAF2, LIG3, ENSG00000266981, ZNHIT3, GRB7, WIPF2, RARA, NKIRAS2,
NAGLU, ENSG00000266929, CNTD1, COA3, ATXN7L3, AC005180.1, KIF18B, ENSG00000267334, ACBD4, HEXIM1, AC142472.1, ENSG00000291175, AC068234.3, KPNB1, KPNB1-DT, SP2, ENSG00000264920, ENSG00000263798, ATP5MC1, UBE2Z, ENSG00000248278, PHB1, SPOP, RSAD1, HLF,
SRSF1, ENSG00000266086, ENSG00000279069, TSPOAP1, RAD51C, TEX14, IGBP1C, PRR11, SKA2, SMG8, VMP1, PTRH2, USP32, ENSG00000265262, CCDC47, DDX42, SMARCD2, ICAM2, TEX2, AXIN2, PSMD12, ENSG00000279361, SLC16A6, ARSG, FDXR,
SLC16A5, JPT1, MRPS7, GGA3, SLC25A19, TSEN54, EXOC7, SPHK1, MXRA7, AC005837.4, SEPTIN9-DT, TIMP2, ENGASE, MAFG, MILIP, ASPSCR1, CBX3P2, MYL12B, MYL12-AS1, ENSG00000262001, RALBP1, MPPE1, AP001269.4, PRELID3A, CEP76,
PSMG2, NPC1, ENSG00000289867, LOC124904294, MEX3C, NEDD4L, MALT1, MALT1-AS1, BCL2, TMX3, RTTN, LOC105372180, MIER2, CDC34, PTBP1, NDUFS7, UQCR11, ENSG00000267059, AC012615.1, CSNK1G2, IZUMO4, MOB3A, TIMM13, LINC01775, TJP3,
MATK, SIRT6, ANKRD24, MPND, DPP9, RPL36, HSD11B1L, MICOS13, CATSPERD, LONP1, CLPP, AC011491.3, SLC25A23, GPR108, MIR6791, ZNF557, MBD3L3, INSR, XAB2, PET100, ENSG00000268400, TRAPPC5, FCER2, ZNF414, MYO1F,
ZNF699, ZNF426, ZNF426-DT, FBXL12, RAVER1, AC114271.1, KEAP1, SPC24, MAN2B1, WDR83, TRIR, CALR, RAD23A, TRMT1, DCAF15, ASF1B, ADGRL1-AS1, DDX39A, DNAJB1, LOC100422106, CLEC4OP, ENSG00000288618, SLC35E1, LOC105372295, TMEM38A,
SMIM7, ENSG00000268790, ABHD8, MRPL34, PIK3R2, ENSG00000268173, ENSG00000269145, GDF15, UBA52, ZNF682, ZNF626, ENSG00000269110, ZNF738, ZNF429, PDCD2L, ZNF302, SCGB2B2, ENSG00000279329, ZNF181, AC020910.5, GRAMD1A, LSR, GPR42, U2AF1L4, ENSG00000188223,
PSENEN, ENSG00000267120, APLP1, ZNF529, ZNF529-AS1, ZNF567, ENSG00000225975, ZNF570, ZNF569, PSMD8, TSLIG3C, MAP4K1, EIF3K, SYCN, SUPT5H, TIMM50, LEUTX, CYP2B6, HNRNPUL1, GSK3A, ENSG00000279539, PINLYP, ZNF576, IRGQ, SRRM5,
ZNF233, ZNF180, TOMM40, ENSG00000267282, APOC1P1, PPP1R37, AC005757.1, IRF2BP1, CALM3, PPP5D1P, DACT3-AS1, ARHGAP35, MIR3190, MIR3191, NAPA, BICRA, BICRA-AS2, ODAD1, SYNGR4, TMEM143, GRWD1, TRPM4, DKKL1, PRRG2, NOSIP,
PRMT1, JOSD2, C19orf48P, ZNF649, ZNF613, PPP2R1A, ZNF836, ENSG00000267827, AC010320.1, ZNF83, ENSG00000224579, DNAAF3, LOC124904795, ISOC2, ZNF524, FIZ1, ZNF444, ZNF549, ZNF550, ZNF416, RPS5, MIR4754, ZNF446, AC012313.7, RPL23AP79,
RPS7, LOC124907726, ENSG00000289136, ENSG00000242136, TAF1B, HPCAL1, AC010745.4, PUM2, HADHA, HADHB, KCNK3, PREB, GCKR, MRPL33, BIRC6, TTC27, STRN, NDUFAF7, CEBPZ, HNRNPLL, COX7A2L, MTA3, ENSG00000228481, CRIPT, PIGF,
FOXN2, ERLEC1, ENSG00000115239, ENSG00000237887, EML6, PPP4R3B, ENSG00000270569, TMEM17, MDH1, WDPCP, UGP2, ACTR2, ENSG00000273763, MXD1, C2orf42, CD207, PAIP2B, MOB1A, DCTN1, TTC31, CCDC142, PCGF1, MAT2A, RNF181, ENSG00000288858,
TMEM150A, SNRNP200, KANSL3, CNNM4, ANKRD39, ACTR1B, LOC124900516, TSGA10, AC079447.1, C2orf15, AC005040.2, AC017002.6, ENSG00000231747, CKAP2L, AC110769.2, DBI, C2orf76, RNU4ATAC, ENSG00000265451, NIFK, MYO7B, UBXN4, ZEB2, ENSG00000273537, ENSG00000277444,
FMNL2, ITGB6, PSMD14-DT, AC008063.2, SP3, ENSG00000289296, MTX2, HNRNPA3, AC079305.3, MIR4444-1, RBM45, ENSG00000226564, ENSG00000234663, ITGAV, STAT1, RNU6-169P, SLC39A10, COQ10B, ORC2, ENSG00000183308, CFLAR, ENSG00000229647, CCNYL1, IDH1, IKZF2,
AC079610.1, LINC01963, PNKD, ACSL3, MIR4777, AC017104.1, ATG16L1, PPP1R7, PASK, DTYMK, ZCCHC3, NRSN2, NRSN2-AS1, CSNK2A1, FKBP1A, ENSG00000274322, MIR6869, SNRPB, ADISSP, SPEF1, SMOX, TMEM230, PCNA, CDS2, MKKS,
FLRT3, ZNF133, DZANK1, POLR3F, RBBP9, SEC23B, SMIM26, ENSG00000284776, RALGAPA2, CST3, GINS1, ID1, ENSG00000289875, TM9SF4, KIF3B, ENSG00000287850, ACTL10, RALY, RALY-AS1, EIF2S2, AHCY, MYH7B, GSS, EDEM2, SPAG4,
SCAND1, CTNNBL1, TOP1, AL035447.1, SYS1, SYS1-DBNDD2, ZNF335, ELMO2, ZMYND8, ENSG00000289848, SULF2, DDX27, ZNFX1, ZFAS1, SNORD12C, ENSG00000274760, ENSG00000277830, SNORD12, ENSG00000277967, B4GALT5, RNF114, UBE2V1, DPM1, MOCS3, ZNF217,
ENSG00000236352, PFDN4, TAF4, LOC105372705, LSM14B, ENSG00000130703, MIR1-1HG, AL357033.3, RTEL1-TNFRSF6B, RTEL1, ARFRP1, ZGPAT, ENSG00000273154, AL121845.4, ENSG00000290226, DNAJC5, UCKL1, PRPF6, NRIP1, BTG3, LINC01684, ATP5PF, GABPA, ENSG00000156273, GRIK1-AS3,
PAXBP1, EPCIP-AS1, LOC101928107, RNU6-992P, HLCS, TMPRSS3, AP001625.2, SLX9, LINC01547, C21orf58, SLC25A1, TXNRD2, DGCR6L, AC007663.3, PPIL2, PPM1F, PRAME, PRAME-AS, BCR, BCRP8, ENSG00000215478, Z99774.1, MIATNB, ENSG00000275942, ENSG00000276991,
Z93930.2, ASCC2, FBXO7, TOM1, AL008635.1, ANKRD54, EIF3L, RNU6-900P, MRTFA, RANGAP1, WBP2NL, TBC1D22A, THUMPD3-AS1, IL17RC, ENSG00000288550, TATDN2, ENSG00000272410, ENSG00000289763, RBSN, ENSG00000289750, CMC1, GLB1, TMPPE, ENSG00000284669, ZNF621,
HIGD1A, ENSG00000280571, C3orf86P, ENSG00000252410, ELP6, SMARCC1, ENSG00000164053, AC134772.1, UQCRC1, NDUFAF3, DALRD3, MIR191, QRICH1, QARS1, USP19, DAG1, MON1A, MAPKAPK3, DCAF1, ABHD14B, PBRM1, GLT8D1, SPCS1, FHIT, CEP15,
SCAANT1, PSMD6, EOGT, ENSG00000244513, NSUN3, DHFR2, TFG, ZBTB11, ZBTB11-AS1, CBLB, ENSG00000288848, CIP2A, DZIP3, ABHD10, USF3, ATP6V1A, NAA50, TIGIT, ZBTB20, ARHGAP31-AS1, TIMMDC1, ENSG00000272662, PLA1A, SEC22A, ENSG00000250174,
UMPS, ENSG00000288713, ZNF148, ENSG00000289324, EEFSEC, RUVBL1, H1-10, ENSG00000206417, TMCC1, ANAPC13, CEP63, ENSG00000288700, PCCB, ENSG00000286396, MRAS, MRPS22, ATR, PLOD2, COMMD2, RNF13, MED12L, DHX36, TIPARP, LINC00886, CCNL1,
RSRC1, RPL22L1, SOX2-OT, EIF3EP4, MCF2L2, ENSG00000272721, AP2M1, TRA2B, EIF4A2, AC112907.3, RTP4, TFRC, RNF168, TACC3, TMEM129, LETM1, MXD4, TMEM128, ENSG00000289032, LINC01587, MRFAP1L2, LINC02482, MRFAP1L1, AC104825.1, CLNK,
BOD1L1, MIR5091, SLIT2, PPARGC1A, CCDC149, RBPJ, TBC1D1, TMEM156, GUF1, TEC, SCFD2, POLR2B, UBA6, UBA6-DT, RUFY3, RCHY1, THAP6, USO1, CXCL11, RPL36P8, STBD1, ENSG00000289515, HNRNPDL, COPS4, C4orf36,
TIGD2, EIF4E, UBE2D3, ENSG00000246560, LOC101929577, GAR1, GAR1-DT, ALPK1, ENSG00000291201, USP53, ENSG00000178636, EXOSC9, BBS12, ENSG00000224786, PGRMC2, JADE1, NOAZFP, GUSBP5, ANAPC10, ABCE1, ENSG00000285713, TMEM154, TRIM2, RAPGEF2, KLHL2,
NEK1, SAP30-DT, CENPU, SLC25A4, FRG1, FRG1-DT, EXOC3, ENSG00000221990, BRD9, TRIP13, ENSG00000188002, SDHAP3, OTULIN, OTULIN-DT, AMACR, ENSG00000289791, RAI14, RNU6-1190P, DAB2, ENSG00000289699, ENSG00000249888, GZMOP, MIER3, DIMT1, CCNB1,
AC010273.2, AK6, RAD17, TAF9, MARVELD2, ENSG00000249085, AP3B1, TENT2, MSH3, DHFR, RPS23, XRCC4, TMEM167A, COX7C, CCNH, ENSG00000285190, MEF2C, ARB2A, ARB2A-DT, ARSK, SKIC3, RFESD, AC009126.1, CHD1, LOC100289230,
FAM174A, FAM174A-DT, MACIR, TMEM232, WDR36, AC008572.1, STARD4, STARD4-AS1, CEP120, GRAMD2B, C5orf15, VTRNA2-1, Vault-3, HNRNPA0, SPATA24, YIPF5, KCTD16, MIR145, MIR378A, CD74, G3BP1, LOC100652758, ENSG00000279204, PWWP2A, GABRB2,
CCNG1, ENSG00000254186, NKX2-5, ENSG00000253428, NOP16, HIGD2A, FAF2, UIMC1, RAB24, PRELID1, LMAN2, N4BP3, COL23A1, RUFY1, ZFP62, SNORD96A, TRIM52, ENSG00000248275, BPHL, FAM50B, PRP4K, AL138831.1, FARS2-AS2, RIOK1, CAGE1,
BLOC1S5, BLOC1S5-TXNDC5, TMEM14B, TMEM14B-DT, ENSG00000272162, TPMT, KDM1B, RNF144B, LOC105374971, H4C1, H3C2, H1-4, H4C5, H4C9, ENSG00000290032, ZNF204P, H1-5, ZNF165, AL121944.1, ENSG00000224157, ENSG00000204709, MOG, TRIM39, HCG18, ENSG00000270604,
ABCF1, ENSG00000290047, MRPS18B, PPP1R10, MDC1, TUBB, TCF19, CCHCR1, MICB, AIF1, APOM, BAG6, CLIC1, VWA7, VARS1, KIFC1, ZBTB9, ENSG00000274259, UQCC2, ILRUN, DEF6, PPARD, RPL10A, PIM1, NFYA,
OARD1, FOXP4, FOXP4-AS1, BYSL, MED20, ENSG00000288721, CCND3, TAF8, CNPY3, ENSG00000287825, PPP2R5D, PPP2R5D-DT, VEGFA, NFKBIE, ENSG00000216775, LOC730101, ZNF451, PRIM2, PTP4A1, EEF1A1, SLC17A5, CASP8AP2, SNX3, ENSG00000286562, SESN1,
CEP57L1, SLC22A16, AMD1, GOPC, CEP85L, ASF1A, TPD52L1, HINT3, TRMT11, AKAP7, LINC01013, RPS12, SNORD101, HBS1L, LOC124901405, HEBP2, ENSG00000215878, LOC102723690, STX11, EPM2A, AL023806.1, MYCT1, ARID1B, LOC124901449, ENSG00000226032,
PACRG, PRKN, PDGFA, PDGFA-DT, SUN1, GPR146, GNA12, TNRC18, ENSG00000290091, AC092171.4, EIF2AK1, KDELR2, DAGLB, C1GALT1, RPA3, UMAD1, ENSG00000283549, PHF14, ARL4A, LSM5, KBTBD2, DBNL, ENSG00000288746, POLM, OGDH

Transcription factor: SRF (serum response factor)
